Disease: peripartum cardiomyopathy
Species: Caenorhabditis elegans
Database: Alliance of Genome Resources disease annotations
Description: A dilated cardiomyopathy that is characterized by a weakness of the heart muscle that begins sometime during the final month of pregnancy through about five months after delivery.
Identifier: DOID:9997
Synonyms: antepartum peripartum cardiomyopathy; postpartum peripartum cardiomyopathy
Parent terms: is a dilated cardiomyopathy
Evidence codes: IEA electronic annotation

Associated genes (1):
- sta-1 (Signal transducer and activator of transcription 1): implicated via orthology, IEA based on Stat3 (Mmu)
